RHOT1 (Homo sapiens): relations recorded in MSigDB transcription factor motif sets

RHOT1 has its expression controlled by ESRRA; MAZ; MTF1; SF1.